aHIF
Homo sapiens, miEAA, NPInter precursor

microRNAs (5):
hsa-mir-216b, hsa-mir-30c-1, hsa-mir-421, hsa-mir-448, hsa-mir-98
